positive regulation of DNA damage response, signal transduction by p53 class mediator
Macaca mulatta, Gene Ontology annotations

Any process that activates, maintains or increases the rate of the cascade of processes induced by the cell cycle regulator phosphoprotein p53, or an equivalent protein, in response to the detection of DNA damage.

Identifier: GO:0043517
Synonyms: positive regulation of p53 induced by DNA damage response; up regulation of DNA damage response, signal transduction by p53 class mediator; up-regulation of DNA damage response, signal transduction by p53 class mediator; upregulation of DNA damage response, signal transduction by p53 class mediator
Parent terms: is a regulation of DNA damage response, signal transduction by p53 class mediator; is a positive regulation of signal transduction by p53 class mediator
Regulates: positively regulates DNA damage response, signal transduction by p53 class mediator
Aspect: biological process
Evidence codes: IEA electronic annotation; ISS sequence or structural similarity

Genes annotated directly (1):
- PLA2R1 (phospholipase A2 receptor 1): involved in, IEA; ISS

Genes annotated directly: involved in, IEA (12):
- ANKRD1 (ankyrin repeat domain 1)
- ATM (ATM serine/threonine kinase)
- ATR (ATR serine/threonine kinase)
- DDX5 (DEAD-box helicase 5)
- EEF1E1 (eukaryotic translation elongation factor 1 epsilon 1)
- ING4 (inhibitor of growth family member 4)
- PYHIN1 (pyrin and HIN domain family member 1)
- RPL26 (ribosomal protein L26)
- SPRED1 (sprouty related EVH1 domain containing 1)
- SPRED2 (sprouty related EVH1 domain containing 2)
- ZNF385A (zinc finger protein 385A)
- ZNHIT1 (zinc finger HIT-type containing 1)
